protein folding chaperone complex
Rattus norvegicus, Gene Ontology annotations

A protein complex required for the non-covalent folding or unfolding, maturation, stabilization or assembly or disassembly of macromolecular structures. Usually active during or immediately after completion of translation. Many chaperone complexes contain heat shock proteins.

Identifier: GO:0101031
Parent terms: is a intracellular protein-containing complex
Child terms with annotated genes: chaperonin-containing T-complex (10); HSP90-CDC37 chaperone complex (3)
Aspect: cellular component
Evidence codes: IBA biological aspect of ancestor; IEA electronic annotation; IMP mutant phenotype; ISO sequence orthology

Genes annotated directly (4):
- Ccdc47 (coiled-coil domain containing 47): part of, IBA; IEA; ISO
- Cdc37l1 (cell division cycle 37-like 1): part of, IBA
- Hsp90ab1 (heat shock protein 90 alpha family class B member 1): part of, IMP PMID:17517623; ISO
- Hspb8 (heat shock protein family B (small) member 8): part of, IBA; IEA; ISO

Genes annotated directly: part of, ISO (16):
Pih1d2, Ptges3, Spag1, Cdc37, Stip1, Bag3, Hsf1, Hspa8, Dnajc2, Psmg1, Tsc1, Dnajc9, Rpap3, Ruvbl1, Bag2, Psmg4

Genes annotated directly: part of, IEA; ISO (10):
Dnaaf2 Dnajb11 Hsp90aa1 Hspa14 Ppp5c Psmg3 Ruvbl2 Sdf2 Sdf2l1 Stub1

Further genes annotated to more specific terms (10):
- Cct2 (chaperonin containing TCP1 subunit 2)
- Cct3 (chaperonin containing TCP1 subunit 3)
- Cct4 (chaperonin containing TCP1 subunit 4)
- Cct5 (chaperonin containing TCP1 subunit 5)
- Cct6a (chaperonin containing TCP1 subunit 6A)
- Cct6b (chaperonin containing TCP1 subunit 6B)
- Cct7 (chaperonin containing TCP1 subunit 7)
- Cct8 (chaperonin containing TCP1 subunit 8)
- Cct8l2 (chaperonin containing TCP1 subunit 8 like 2)
- Tcp1 (t-complex 1)
